procyclidine
Homo sapiens, DSigDB

Evidence: approved drug, PubChem bioassay activity

Targets (1):
- HRH1 (histamine receptor H1): IC50 17.7828 uM
